Organism: Bos taurus
Source: Gene Ontology annotations
Aspect: molecular function
Evidence codes: IBA biological aspect of ancestor; IEA electronic annotation; ISS sequence or structural similarity

Genes annotated directly (6):
- ITGB3 (integrin subunit beta 3): enables, IBA
- IGFBP6 (insulin like growth factor binding protein 6): enables, IBA
- IGFBP3 (insulin like growth factor binding protein 3): enables, IBA; IEA
- IGFBP5 (insulin like growth factor binding protein 5): enables, IEA; IBA
- THBS1 (thrombospondin 1): enables, IEA; ISS
- ITGB1 (integrin subunit beta 1): enables, IBA

Genes annotated directly: enables, IEA (9):
- CCDC80 (coiled-coil domain containing 80)
- CTSK (cathepsin K)
- CTSS (cathepsin S)
- FBLN1 (fibulin 1)
- FSTL3 (follistatin like 3)
- HSD17B12 (hydroxysteroid 17-beta dehydrogenase 12)
- LOXL3 (lysyl oxidase like 3)
- PLEKHA2 (pleckstrin homology domain containing A2)
- SSC5D (scavenger receptor cysteine rich family member with 5 domains)

GO term: fibronectin binding
Binding to a fibronectin, a group of related adhesive glycoproteins of high molecular weight found on the surface of animal cells, connective tissue matrices, and in extracellular fluids.
Identifier: GO:0001968
Parent terms: is a protein binding
